# morin

Organism: Homo sapiens
Source: DSigDB
Evidence: Therapeutic Target Database

Inhibitor (4):
ESR2, MCL1, SLC22A12, FASN
